microRNA set: cation binding (GO:0043169)
Species: Homo sapiens
Database: miEAA, GO Annotations indirect mature

microRNAs (9):
hsa-miR-557, hsa-miR-8485, hsa-miR-507, hsa-miR-377-3p, hsa-miR-124-3p, hsa-miR-376a-2-5p, hsa-miR-521, hsa-miR-215-5p, hsa-miR-192-5p
